GO term: protein-RNA covalent cross-linking repair
Species: Mus musculus
Database: Gene Ontology annotations
Description: A process that rescues stalled ribosomes by removing the covalent cross-link between RNA and a protein.
Identifier: GO:0160127
Parent terms: is a rescue of stalled cytosolic ribosome
Aspect: biological process
Evidence codes: IEA electronic annotation; ISO sequence orthology; ISS sequence or structural similarity

Genes annotated directly (3):
- Gcn1 (GCN1 activator of EIF2AK4): acts upstream of or within, ISO | involved in, IEA; ISO
- Rnf14 (ring finger protein 14): involved in, ISS; IEA; ISO
- Rnf25 (ring finger protein 25): acts upstream of or within, ISO | involved in, IEA; ISO
